Transcription factor: PBX3 (PBX homeobox 3)
Species: Homo sapiens
Database: ChEA3 tissue library, liver
Content: genes co-expressed with the factor in samples of this tissue

Co-expressed genes (300):
WDR72, CFH, NFIB, ADGRL2, ST6GAL1, S1PR1, CFHR1, NFYB, C8B, INHBC, TMX4, CAMK1D, RAPGEF4, CFHR4, GC, PRG4, RNF180, MTARC2, C1S, CD302, BIVM, RIDA, CFHR3, GNA14, KMO,
CBR4, ACAT1, CYP4V2, C1R, MS4A6A, BLNK, SERPINA10, DPYD, SLC41A2, CREBL2, SLC46A3, NMRK1, FBXL4, PGRMC1, AGMO, GIMAP8, ITGA1, SP100, DNAJC22, OXR1, FAM20A, CFI, NFIA, NNT, GRB14,
ALDH8A1, ACVR1C, HJV, F9, SERPING1, PLSCR4, AIG1, TUBE1, IFNAR1, GOLGA8N, GBP7, PTGR3, KNG1, F8, CFHR2, GIMAP5, SCP2, AGXT2, PON1, SLC38A4, CTSS, RNF13, DENND1B, LRRC28, TRPM8,
SLC22A7, CPN1, CD86, CPN2, MMUT, IKZF5, NR1D2, RMDN1, ENPEP, KLF12, TMEM220, STYX, A1CF, ATRN, NADK2, APOF, SERPINA6, CTBS, CEP57, MBL2, FNDC3A, ACADSB, ETFRF1, IRF2, CTSO,
SORBS2, PIK3AP1, ARNT, MASP1, CMTM6, C4BPB, SMIM14, C6, DMRTA1, DDAH1, EIF4E3, NR3C1, MPDZ, N4BP2L1, SLC13A5, ZHX1, SEC24B, GHR, SUCLG2, IGF1, SPRYD4, CP, SNX10, HSD17B6, AADAT,
CXCL12, ORM2, PBLD, PID1, PCCA, C2, FERMT2, ARK2C, TLCD4, TRPV4, CYP2E1, FOLH1, CGNL1, CYP4F3, GNE, GBP4, ZNF281, NR1H4, ABCA6, KLKB1, C9, RAB14, CNTLN, GYS2, GASK1A,
ATP2B2, SEPTIN6, GLYAT, CAMK4, ZNF684, NAAA, CYP4F2, EVI5, CYP39A1, DPYS, C3P1, EDNRB, PER3, ERMARD, HHEX, ADAMTS5, SLC2A10, CYP8B1, UGP2, HAO1, SEPSECS, PPM1A, SERPIND1, ABCA8, ALDH9A1,
IFT88, TTPA, MAP3K2, GIMAP4, SHFL, TSHZ2, FETUB, GLYATL1, HMGCS2, ACADM, SLC43A3, AFM, GLT1D1, NDFIP1, ARID4A, ABCG5, ACBD5, AADAC, ABAT, PIPOX, CD4, SLC2A2, CRHBP, HLA-DRA, MDFIC,
AK3, SERPINC1, SLC10A1, SFRP5, GSAP, RAMP3, ZNRF2, RBM7, SUGCT, NIT2, RP5-1052I5.2, ITIH4, ALDH6A1, HOMER2, GUCY1A1, MS4A7, C1RL, C8A, MPC1, ZMAT1, CCDC28A, CYP2C8, NPM1P25, KCND3, ZNF33A,
ABCA5, FH, PHYH, HSDL2, GATM, RP5-966M1.6, SUCNR1, SDC2, HLA-DPA1, CDO1, USF3, ST3GAL6, ARG1, ATOSA, BMERB1, PGLYRP2, FCGR1BP, DIRAS3, PPP4R3B, IFIT5, TMEM170B, FMO4, SLC31A1, SLC6A1, MYD88,
TMEM176A, CFHR5, NHLRC3, ADHFE1, OTC, TPST2, BMPER, ALPK1, ACSM2B, PECR, BHMT2, RFTN1, SORL1, GBA3, HRG, BORCS7, NAT2, ADGRA3, RAB27A, LRRC2, MICU3, SLC35D1, ADH1A, XDH, AZGP1,
C1orf21, WWP1, HIBADH, HDHD2, DECR1, ZNF680, MRC1, SLC17A4, PDSS2, CPEB3, AGBL2, RP11-632K20.7, GNAO1, CREBRF, ACO1, PTPRD, TLR1, LDLRAD4, CTC-281F24.3, PURA, TRIQK, FANCC, SLC17A2, FGFR2, SRD5A1
